Disease: Newly Diagnosed Childhood Ependymoma
Species: Homo sapiens
Database: DisGeNET, all sources
UMLS: C0796611
Class: Neoplastic Process

Score 0.1 to 0.3 (1):
RELA

Score below 0.1, mostly text-mined (143):
- TP53 (tumor protein p53)
- EGFR (epidermal growth factor receptor)
- MME (membrane metalloendopeptidase)
- ZFTA (zinc finger translocation associated)
- CDKN2A (cyclin dependent kinase inhibitor 2A)
- MDM2 (MDM2 proto-oncogene)
- VEGFA (vascular endothelial growth factor A)
- YAP1 (Yes1 associated transcriptional regulator)
- ATRX (ATRX chromatin remodeler)
- CDKN2B (cyclin dependent kinase inhibitor 2B)
- TNC (tenascin C)
- IL6 (interleukin 6)
- KIT (KIT proto-oncogene, receptor tyrosine kinase)
- NOTCH1 (notch receptor 1)
- PTEN (phosphatase and tensin homolog)
- SST (somatostatin)
- MAMLD1 (mastermind like domain containing 1)
- JAG1 (jagged canonical Notch ligand 1)
- APC (APC regulator of Wnt signaling pathway)
- ASAH1 (N-acylsphingosine amidohydrolase 1)
- CCND1 (cyclin D1)
- CALCR (calcitonin receptor)
- CALR (calreticulin)
- CAPS (calcyphosine)
- CASP8 (caspase 8)
- CD44 (CD44 molecule (IN blood group))
- CD151 (CD151 molecule (Raph blood group))
- CDK6 (cyclin dependent kinase 6)
- CHI3L1 (chitinase 3 like 1)
- DAPK1 (death associated protein kinase 1)
- DCX (doublecortin)
- DRD1 (dopamine receptor D1)
- DRD2 (dopamine receptor D2)
- EPHB2 (EPH receptor B2)
- EPO (erythropoietin)
- ERCC1 (ERCC excision repair 1, endonuclease non-catalytic subunit)
- ETFA (electron transfer flavoprotein subunit alpha)
- EZH2 (enhancer of zeste 2 polycomb repressive complex 2 subunit)
- FCGR1A (Fc gamma receptor Ia)
- FGFR1 (fibroblast growth factor receptor 1)
- FGFR3 (fibroblast growth factor receptor 3)
- FOXJ1 (forkhead box J1)
- GFAP (glial fibrillary acidic protein)
- GH1 (growth hormone 1)
- GNAO1 (G protein subunit alpha o1)
- HOXA9 (homeobox A9)
- HTR1B (5-hydroxytryptamine receptor 1B)
- IDH1 (isocitrate dehydrogenase (NADP(+)) 1)
- CXCL8 (C-X-C motif chemokine ligand 8)
- JAG2 (jagged canonical Notch ligand 2)
- KDR (kinase insert domain receptor)
- L1CAM (L1 cell adhesion molecule)
- LAMA2 (laminin subunit alpha 2)
- STMN1 (stathmin 1)
- MAP2 (microtubule associated protein 2)
- MET (MET proto-oncogene, receptor tyrosine kinase)
- MGMT (O-6-methylguanine-DNA methyltransferase)
- MKI67 (marker of proliferation Ki-67)
- MUC1 (mucin 1, cell surface associated)
- MYCN (MYCN proto-oncogene, bHLH transcription factor)
- NUCLEOLIN (nucleolin multifunctional protein)
- NF2 (NF2, moesin-ezrin-radixin like (MERLIN) tumor suppressor)
- NFIC (nuclear factor I C)
- OTX2 (orthodenticle homeobox 2)
- PAX5 (paired box 5)
- PDGFRA (platelet derived growth factor receptor alpha)
- PDGFRB (platelet derived growth factor receptor beta)
- ABCB1 (ATP binding cassette subfamily B member 1)
- PIK3CA (phosphatidylinositol-4,5-bisphosphate 3-kinase catalytic subunit alpha)
- PIK3CB (phosphatidylinositol-4,5-bisphosphate 3-kinase catalytic subunit beta)
- PIK3CD (phosphatidylinositol-4,5-bisphosphate 3-kinase catalytic subunit delta)
- PIK3CG (phosphatidylinositol-4,5-bisphosphate 3-kinase catalytic subunit gamma)
- PLG (plasminogen)
- RAC2 (Rac family small GTPase 2)
- RBL2 (RB transcriptional corepressor like 2)
- RRM1 (ribonucleotide reductase catalytic subunit M1)
- S100A1 (S100 calcium binding protein A1)
- S100A2 (S100 calcium binding protein A2)
- S100A4 (S100 calcium binding protein A4)
- S100A6 (S100 calcium binding protein A6)
- S100B (S100 calcium binding protein B)
- SHH (sonic hedgehog signaling molecule)
- SLC6A8 (solute carrier family 6 member 8)
- SMARCB1 (SWI/SNF related BAF chromatin remodeling complex subunit B1)
- SMN1 (survival of motor neuron 1, telomeric)
- SMN2 (survival of motor neuron 2, centromeric)
- SNCA (synuclein alpha)
- SOX4 (SRY-box transcription factor 4)
- SOX9 (SRY-box transcription factor 9)
- SOX10 (SRY-box transcription factor 10)
- SOX11 (SRY-box transcription factor 11)
- SPINK1 (serine peptidase inhibitor Kazal type 1)
- STAT3 (signal transducer and activator of transcription 3)
- STC1 (stanniocalcin 1)
- ABCC8 (ATP binding cassette subfamily C member 8)
- SYP (synaptophysin)
- ZEB1 (zinc finger E-box binding homeobox 1)
- TDG (thymine DNA glycosylase)
- TSPAN4 (tetraspanin 4)
- CLDN5 (claudin 5)
- TTR (transthyretin)
- TWIST1 (twist family bHLH transcription factor 1)
- PSCA (prostate stem cell antigen)
- PROM1 (prominin 1)
- KRT75 (keratin 75)
- NHERF1 (NHERF family PDZ scaffold protein 1)
- AKR1A1 (aldo-keto reductase family 1 member A1)
- TUBB3 (tubulin beta 3 class III)
- HOXB13 (homeobox B13)
- IPO7 (importin 7)
- MXD4 (MAX dimerization protein 4)
- NES (nestin)
- RASSF1 (Ras association domain family member 1)
- EPB41L3 (erythrocyte membrane protein band 4.1 like 3)
- CBY1 (chibby 1, beta catenin antagonist)
- GLS2 (glutaminase 2)
- CD274 (CD274 molecule)
- SHC3 (SHC adaptor protein 3)
- TET2 (tet methylcytosine dioxygenase 2)
- BEX1 (brain expressed X-linked 1)
- MIB1 (MIB E3 ubiquitin protein ligase 1)
- HES4 (hes family bHLH transcription factor 4)
- ARMC9 (armadillo repeat containing 9)
- ESX1 (ESX homeobox 1)
- TP53INP1 (tumor protein p53 inducible nuclear protein 1)
- AZIN2 (antizyme inhibitor 2)
- CFAP276 (cilia and flagella associated protein 276)
- SIK1 (salt inducible kinase 1)
- GADL1 (GAD like acidic amino acid decarboxylase 1)
- EZHIP (EZH inhibitory protein)
- MIR10A (microRNA 10a)
- MIR10B (microRNA 10b)
- MIR15A (microRNA 15a)
- MIR181C (microRNA 181c)
- MIR19A (microRNA 19a)
- MIR221 (microRNA 221)
- MIR24-1 (microRNA 24-1)
- MIR29A (microRNA 29a)
- MIR34C (microRNA 34c)
- MIR135B (microRNA 135b)
- MIR146B (microRNA 146b)
- LINC00899 (long independently transcribed non-coding RNA 899)
- SIK1B
